parachordal vessel
Danio rerio, FishEnrichr library Phenotype GeneRIF

Set type: genes linked to the term through PubMed papers that mention both

Genes (12):
prkd1, cxcl12a, rasgrp4, gipc1, elmo1, unc5b, stab2, mir126a, hoxc9a, flt4, dock1, apln
